TG(22:5(4Z,7Z,10Z,13Z,16Z)/24:1(15Z)/22:5(4Z,7Z,10Z,13Z,16Z))
Homo sapiens, Harmonizome dataset HMDB Metabolites of Enzymes

Link: http://www.hmdb.ca/metabolites/HMDB55021
Set type: metabolite
Association: protein-metabolite associations by manual literature curation
Measurement: association by literature curation

Genes (34):
- APOA4 (apolipoprotein A4)
- CES1 (carboxylesterase 1)
- DGAT1 (diacylglycerol O-acyltransferase 1)
- LPL (lipoprotein lipase)
- CD36 (CD36 molecule (CD36 blood group))
- PNPLA4 (patatin like domain 4, phospholipase and triacylglycerol lipase)
- CEL (carboxyl ester lipase)
- PNLIPRP2 (pancreatic lipase related protein 2 (gene/pseudogene))
- MOGAT2 (monoacylglycerol O-acyltransferase 2)
- PLB1 (phospholipase B1)
- MOGAT3 (monoacylglycerol O-acyltransferase 3)
- MOGAT1 (monoacylglycerol O-acyltransferase 1)
- CPT1B (carnitine palmitoyltransferase 1B)
- LIPE (lipase E, hormone sensitive type)
- APOA1 (apolipoprotein A1)
- PNLIP (pancreatic lipase)
- CETP (cholesteryl ester transfer protein)
- PNPLA3 (patatin like domain 3, 1-acylglycerol-3-phosphate O-acyltransferase)
- CPT2 (carnitine palmitoyltransferase 2)
- APOC3 (apolipoprotein C3)
- CPT1A (carnitine palmitoyltransferase 1A)
- PNLIPRP1 (pancreatic lipase related protein 1)
- LIPG (lipase G, endothelial type)
- MTTP (microsomal triglyceride transfer protein)
- MGLL (monoglyceride lipase)
- APOB (apolipoprotein B)
- APOE (apolipoprotein E)
- LIPC (lipase C, hepatic type)
- P4HB (prolyl 4-hydroxylase subunit beta)
- LIPA (lipase A, lysosomal acid type)
- LIPF (lipase F, gastric type)
- SLC27A1 (solute carrier family 27 member 1)
- APOA5 (apolipoprotein A5)
- DGAT2 (diacylglycerol O-acyltransferase 2)
